Organism: Homo sapiens
Source: Harmonizome dataset Reactome Pathways 2024
Set type: pathway
Association: protein-pathway associations from curated pathways
Measurement: association by literature curation

Genes (93):
- UBC (ubiquitin C)
- MRC1 (mannose receptor C-type 1)
- FGB (fibrinogen beta chain)
- CYBB (cytochrome b-245 beta chain)
- PSMA5 (proteasome 20S subunit alpha 5)
- PSMA7 (proteasome 20S subunit alpha 7)
- TIRAP (TIR domain containing adaptor protein)
- SEC61A1 (SEC61 translocon subunit alpha 1)
- PSMA1 (proteasome 20S subunit alpha 1)
- PSMB4 (proteasome 20S subunit beta 4)
- HLA-B (major histocompatibility complex, class I, B)
- TLR6 (toll like receptor 6)
- SEC22B (SEC22 homolog B, vesicle trafficking protein)
- PSMB5 (proteasome 20S subunit beta 5)
- NCF4 (neutrophil cytosolic factor 4)
- FGA (fibrinogen alpha chain)
- PSMB2 (proteasome 20S subunit beta 2)
- PSMD3 (proteasome 26S subunit, non-ATPase 3)
- PSMD2 (proteasome 26S subunit ubiquitin receptor, non-ATPase 2)
- ADRM1 (ADRM1 26S proteasome ubiquitin receptor)
- PSMC4 (proteasome 26S subunit, ATPase 4)
- HLA-E (major histocompatibility complex, class I, E)
- PSMC1 (proteasome 26S subunit, ATPase 1)
- ITGB5 (integrin subunit beta 5)
- TAPBP (TAP binding protein)
- PSMC6 (proteasome 26S subunit, ATPase 6)
- S100A1 (S100 calcium binding protein A1)
- PSMB6 (proteasome 20S subunit beta 6)
- PSMD13 (proteasome 26S subunit, non-ATPase 13)
- HLA-F (major histocompatibility complex, class I, F)
- NCF2 (neutrophil cytosolic factor 2)
- STX4 (syntaxin 4)
- PSMA6 (proteasome 20S subunit alpha 6)
- VAMP8 (vesicle associated membrane protein 8)
- SEC61G (SEC61 translocon subunit gamma)
- CD36 (CD36 molecule (CD36 blood group))
- BTK (Bruton tyrosine kinase)
- LY96 (lymphocyte antigen 96)
- ITGAV (integrin subunit alpha V)
- TLR4 (toll like receptor 4)
- HFE (homeostatic iron regulator)
- CD207 (CD207 molecule)
- SNAP23 (synaptosome associated protein 23)
- PSMB3 (proteasome 20S subunit beta 3)
- MYD88 (MYD88 innate immune signal transduction adaptor)
- IKBKB (inhibitor of nuclear factor kappa B kinase subunit beta)
- PSMD8 (proteasome 26S subunit, non-ATPase 8)
- PSMA2 (proteasome 20S subunit alpha 2)
- PSMC2 (proteasome 26S subunit, ATPase 2)
- HLA-C (major histocompatibility complex, class I, C)
- PSMD6 (proteasome 26S subunit, non-ATPase 6)
- CTSV (cathepsin V)
- PSMD1 (proteasome 26S subunit, non-ATPase 1)
- HMGB1 (high mobility group box 1)
- S100A8 (S100 calcium binding protein A8)
- PSMC5 (proteasome 26S subunit, ATPase 5)
- CD14 (CD14 molecule)
- PSMA3 (proteasome 20S subunit alpha 3)
- SEC61A2 (SEC61 translocon subunit alpha 2)
- CYBA (cytochrome b-245 alpha chain)
- S100A9 (S100 calcium binding protein A9)
- CTSS (cathepsin S)
- PSMA4 (proteasome 20S subunit alpha 4)
- PSMD11 (proteasome 26S subunit, non-ATPase 11)
- UBB (ubiquitin B)
- NCF1 (neutrophil cytosolic factor 1)
- HLA-A (major histocompatibility complex, class I, A)
- PSMB1 (proteasome 20S subunit beta 1)
- SEC61B (SEC61 translocon subunit beta)
- FGG (fibrinogen gamma chain)
- TLR1 (toll like receptor 1)
- IKBKG (inhibitor of nuclear factor kappa B kinase regulatory subunit gamma)
- HLA-G (major histocompatibility complex, class I, G)
- VAMP3 (vesicle associated membrane protein 3)
- CHUK (component of inhibitor of nuclear factor kappa B kinase complex)
- PSMD14 (proteasome 26S subunit, non-ATPase 14)
- CALR (calreticulin)
- TAP1 (transporter 1, ATP binding cassette subfamily B member)
- TAP2 (transporter 2, ATP binding cassette subfamily B member)
- PSMC3 (proteasome 26S subunit, ATPase 3)
- PDIA3 (protein disulfide isomerase family A member 3)
- PSMD12 (proteasome 26S subunit, non-ATPase 12)
- CTSL (cathepsin L)
- B2M (beta-2-microglobulin)
- MRC2 (mannose receptor C-type 2)
- FCGR1A (Fc gamma receptor Ia)
- TLR2 (toll like receptor 2)
- RPS27A (ribosomal protein S27a)
- PSMB7 (proteasome 20S subunit beta 7)
- PSMD7 (proteasome 26S subunit, non-ATPase 7)
- SEM1 (SEM1 26S proteasome subunit)
- UBA52 (ubiquitin A-52 residue ribosomal protein fusion product 1)
- LNPEP (leucyl and cystinyl aminopeptidase)

Gene set: Antigen processing-Cross presentation
Link: https://reactome.org/PathwayBrowser/#/R-HSA-1236975
